# CYTARABINE

Organism: Homo sapiens
Source: Enrichr library DGIdb Drug Targets 2024
Set type: protein targets of a drug or compound
Resource: https://dgidb.org/

Genes (62):
- ABCC3 (ATP binding cassette subfamily C member 3)
- ABCC4 (ATP binding cassette subfamily C member 4 (PEL blood group))
- ADH1A (alcohol dehydrogenase 1A (class I), alpha polypeptide)
- ALK (ALK receptor tyrosine kinase)
- ATF5 (activating transcription factor 5)
- BMP7 (bone morphogenetic protein 7)
- BRD10 (bromodomain containing 10)
- CBR3 (carbonyl reductase 3)
- CDA (cytidine deaminase)
- CPT1A (carnitine palmitoyltransferase 1A)
- CYP1A2 (cytochrome P450 family 1 subfamily A member 2)
- CYP2C19 (cytochrome P450 family 2 subfamily C member 19)
- CYP2C9 (cytochrome P450 family 2 subfamily C member 9)
- CYP2D6 (cytochrome P450 family 2 subfamily D member 6 (gene/pseudogene))
- CYP2E1 (cytochrome P450 family 2 subfamily E member 1)
- CYP3A4 (cytochrome P450 family 3 subfamily A member 4)
- DOK5 (docking protein 5)
- EHMT2 (euchromatic histone lysine methyltransferase 2)
- FLT3 (fms related receptor tyrosine kinase 3)
- HSPA4 (heat shock protein family A (Hsp70) member 4)
- IDH1 (isocitrate dehydrogenase (NADP(+)) 1)
- IDH2 (isocitrate dehydrogenase (NADP(+)) 2)
- IGHMBP2 (immunoglobulin mu DNA binding protein 2)
- IKZF1 (IKAROS family zinc finger 1)
- KMT2A (lysine methyltransferase 2A)
- LINC00251 (long independently transcribed non-coding RNA 251)
- MED12L (mediator complex subunit 12L)
- MIR3117 (microRNA 3117)
- MIR4268 (microRNA 4268)
- MSH2 (mutS homolog 2)
- NCOA3 (nuclear receptor coactivator 3)
- NOS3 (nitric oxide synthase 3)
- NQO1 (NAD(P)H quinone dehydrogenase 1)
- NQO2 (N-ribosyldihydronicotinamide:quinone dehydrogenase 2)
- NT5C2 (5'-nucleotidase, cytosolic II)
- NT5C3A (5'-nucleotidase, cytosolic IIIA)
- P2RY12 (purinergic receptor P2Y12)
- PNPLA3 (patatin like domain 3, 1-acylglycerol-3-phosphate O-acyltransferase)
- POLA1 (DNA polymerase alpha 1, catalytic subunit)
- POLA2 (DNA polymerase alpha 2, accessory subunit)
- POLB (DNA polymerase beta)
- POLD1 (DNA polymerase delta 1, catalytic subunit)
- POLD2 (DNA polymerase delta 2, accessory subunit)
- POLD3 (DNA polymerase delta 3, accessory subunit)
- POLD4 (DNA polymerase delta 4, accessory subunit)
- POLE (DNA polymerase epsilon, catalytic subunit)
- POLE3 (DNA polymerase epsilon 3, accessory subunit)
- PRIM1 (DNA primase subunit 1)
- PRIM2 (DNA primase subunit 2)
- RRM1 (ribonucleotide reductase catalytic subunit M1)
- RRM2 (ribonucleotide reductase regulatory subunit M2)
- RRM2B (ribonucleotide reductase regulatory TP53 inducible subunit M2B)
- RUNX1 (RUNX family transcription factor 1)
- SLC22A12 (solute carrier family 22 member 12)
- SLCO1B1 (solute carrier organic anion transporter family member 1B1)
- SULT2B1 (sulfotransferase family 2B member 1)
- TP53 (tumor protein p53)
- TPMT (thiopurine S-methyltransferase)
- TYMS (thymidylate synthetase)
- TYMSOS (TYMS opposite strand RNA)
- UGT1A1 (UDP glucuronosyltransferase family 1 member A1)
- WT1 (WT1 transcription factor)
